mRNA splicing, via spliceosome
Nakaseomyces glabratus CBS 138, Gene Ontology annotations

The joining together of exons from one or more primary transcripts of messenger RNA (mRNA) and the excision of intron sequences, via a spliceosomal mechanism, so that mRNA consisting only of the joined exons is produced.

Identifier: GO:0000398
Synonyms: nuclear mRNA splicing, via spliceosome
Parent terms: is a RNA splicing, via transesterification reactions with bulged adenosine as nucleophile; is a mRNA processing
Child terms with annotated genes: spliceosomal snRNP assembly (6); mRNA cis splicing, via spliceosome (9)
Aspect: biological process
Evidence codes: IEA electronic annotation

Genes annotated directly: acts upstream of or within, IEA (10):
CAGL0G09933g, CAGL0D02376g, CAGL0M08976g, CAGL0H04917g, CAGL0I02266g, CAGL0F02915g, CAGL0D02772g, CAGL0A02772g, CAGL0F07557g, CAGL0M11814g

Further genes annotated to more specific terms (14):
CAGL0F02475g CAGL0E06446g CAGL0C01529g CAGL0D02150g CAGL0J09592g CAGL0I00528g CAGL0L08404g CAGL0E01023g CAGL0G03025g CAGL0M04631g CAGL0K08074g CAGL0L05368g CAGL0D01628g CAGL0M10912g
